# OVISE

Organism: Homo sapiens
Source: Enrichr library DepMap WG CRISPR Screens Broad CellLines 2019
Set type: genes whose CRISPR knockout reduces the fitness of a cancer cell line
Resource: https://depmap.org/

Genes (386):
BRD2, UBE3D, SAMD4B, DET1, FIMP1, MTRNR2L1, MCRS1, MEAF6, MAD2L1BP, EIF3J, CLCC1, TAF4, PEX1, CLPX, NUP58, PNISR, TSC2, EED, LYRM2, NFYA, XPR1, CSNK2A1, PABIR1, WDR48, GTF2H2,
CCDC137, ASF1B, SMG8, LCMT1, DLGAP5, ATP5MG, MEX3A, DGCR8, GABPB1, ARF1, VPS39, TNS3, SLC30A9, ESRRA, LENG1, COG7, EP300, TUBB4B, SREBF1, PTMA, CIP2A, MBTD1, LAMTOR1, YME1L1, PIGV,
CIT, ATP1B3, OGDH, FIS1, CDCA3, PAXIP1, ELP4, MSRB1, ADNP, DNM1, COG6, ARHGEF7, RPUSD3, UAP1, ELOF1, USP19, HSPB9, SLC39A10, CCDC43, USE1, DIDO1, SET, PPME1, BRD8, INO80B,
CENPF, ARF6, CIC, CRTC2, H3-3B, ARID1B, TMEM165, FLII, BOD1L1, CSH2, CAB39, MED31, SEPHS1, RAB4A, CCDC12, SKAP1, RPUSD4, CRAMP1, PALB2, XPOT, PAK2, IDH3A, EFR3A, C19orf25, PI4KB,
PSME3, RRAGC, TIPRL, DNAJA1, KIF18B, MEMO1, CD2BP2, CPAMD8, MDC1, ADAT3, HNF1B, WWTR1, DPY30, ZNF133, NUFIP1, XYLT2, PXN, GOLGA6D, BTF3, VPS52, KMT2D, ADAM11, RBX1, SUDS3, KMT5A,
BECN1, ITGA3, LARP4, ACSL3, PIGT, FITM2, TLCD1, GTF2I, ZFR, NPIPB5, TWF1, SPG21, LSM10, VPS37C, PEX2, ATP5PO, NGDN, BLTP2, DPH1, PEX19, AKIRIN1, PARD6B, MUS81, DUSP11, RBSN,
MRPL44, NDUFS8, C8orf33, SETD1B, MRPL23, ASH2L, NDUFS1, MRPS30, PAX8, ATP5PB, TGIF1, MAPKAP1, MSL1, PARD3, LEMD2, ACTG1, ZC3H13, CDH1, SGPP1, PTCD1, PGBDF, TRMT10C, BICDL2, PRODH, RAD1,
SLC4A5, CPAP, RAC3, NDUFB2, GTPBP10, METTL23, COG5, COIL, YPEL1, ELMO2, KIDINS220, CTNND1, PRKCI, OR2A1, CEBPB, DDN, GTF2F1, DDA1, MRPL46, PIAS1, HAP1, USH1G, DMKN, KRTAP19-3, GOLGA6L10,
ODR4, BTAF1, PTAR1, HNRNPA0, SYVN1, MRM3, UFSP2, IWS1, UTP6, RAB18, ARHGAP11B, NDUFB3, GRHL2, KRT17, PRAMEF5, PDCL, OSBP, EGLN2, UBE2Z, CAND1, NDUFB7, SMARCA4, ANKRD17, PFDN4, VPS72,
ADAR, ABCG1, HSD17B4, ZNF335, VPS54, DDX28, EPC2, INTS12, H1-4, LCN10, CA5A, UQCC1, PPHLN1, UVRAG, MLX, RBM33, ANKRD11, EGLN1, PEX26, PSPC1, TRUB2, CEP152, NAGLU, CAMLG, CCNE1,
PEX13, MTERF3, BET1, RHPN2, MZF1, RBM18, SDHAF1, OR4N2, DDRGK1, ARPC2, MINDY2, VPS45, EXOC2, LIN52, COX18, CTNNA1, CEP295, TAF3, VDAC1, TRIP13, UPF3A, LINC02875, TUBD1, PEX6, MECOM,
TRIM49C, MED25, OGFR, TMEM41B, SSB, TRAPPC2L, NIPBL, MRPL37, UBE2Q1, UCHL5, CSNK2A3, HTT, TRMT6, UQCC2, SERF2, CEP350, GPHRA, UBE2O, ALG8, PIGW, DPM3, RBM34, MARCHF5, KIF2C, CS,
CEACAM6, REXO2, RFC1, PEX5, QRICH1, SOCS3, NFATC2IP, MRPL1, DROSHA, TSC22D2, TGFBRAP1, AHCYL1, MT2A, CCDC144NL, DERL1, ATP5F1A, NAA40, TEAD4, WASHC3, ACACA, ARID3A, MAEA, RANBP3, OR2A4, WDR83OS,
NME6, VPS26A, ARHGAP9, PIGS, VPS16, ACOX1, ACD, CDC42SE1, UGP2, ARID2, PIK3CA, MTERF4, PMM2, LIMD2, RPP25L, PAGR1, CHTOP, CERCAM, CKS1B, NDUFA5, TMEM82, H2AC7, FOXM1, RREB1, TAF12,
RHEB, RHPN1, SPAG5, UBIAD1, DERL2, SPTSSA, DDX19B, SAP130, MDM2, POM121C, SOX15, PDS5A, DPM1, STT3B, TMED10, COX11, SUCLG1, VPS36, WASL, AFDN, STAMBP, ARMC6, ILK, KLF5, MYLIP,
TTF1, PRP4K, PIP5K1A, TBP, UBE2G2, CLK2, LIN54, ATXN7L3, DHX38, TMEM127, ATP5PF
